GO term: methionyl-tRNA formyltransferase activity
Species: Arabidopsis thaliana
Database: Gene Ontology annotations
Description: Catalysis of the reaction: 10-formyltetrahydrofolate + L-methionyl-tRNA + H2O = tetrahydrofolate + N-formylmethionyl-tRNA.
Identifier: GO:0004479
Parent terms: is a hydroxymethyl-, formyl- and related transferase activity; is a catalytic activity, acting on a tRNA
Aspect: molecular function
Evidence codes: IBA biological aspect of ancestor; IEA electronic annotation

Genes annotated directly (1):
- pde194 (formyltransferase): enables, IEA; IBA
